Organism: Homo sapiens
Source: KEA3, STRING.bind library
Content: physical partners from STRING

Interacting proteins (48):
SRC GRIN1 LNX1 A1BG-AS1 DLG5 EFNB1 EPHA3 NUMB EFNA5 LCK GRAPL PAK3 EFNA4 CDC42 RAC2 EFNA2 EPHA5 PATJ YES1 RAC3 EPHB4 EFNA3 BLK CASK RAC1
PAK2 HCK ADAM10 GRAP2 GRID2IP PAK1 AP2S1 GRB2 FYN EFNB2 FGR EPHA6 NUMBL LYN SGK3 EFNA1 BIRC6 GRAP EFNB3 PDZD2 EPHA4 IGDCC3 MAGI3

Kinase: EPHA7 (EPH receptor A7)
